microRNA set: NONMMUG018607
Species: Mus musculus
Database: miEAA, NPInter mature

microRNAs (7):
- mmu-miR-10a-5p
- mmu-miR-10b-5p
- mmu-miR-1962
- mmu-miR-351-5p
- mmu-miR-485-5p
- mmu-miR-6367
- mmu-miR-6394
